# NONHSAG044905

Organism: Homo sapiens
Source: miEAA, NPInter precursor

microRNAs (3):
hsa-mir-6766, hsa-mir-29c, hsa-mir-6838
